# quinoline-5,6-diamine

Organism: Homo sapiens
Source: Probes & Drugs

Targets (13):
- RORC (RAR related orphan receptor C): biochemical pActivity 4.95
- KMT2A (lysine methyltransferase 2A): biochemical pActivity 5.45
- HSP90AA1 (heat shock protein 90 alpha family class A member 1): biochemical pActivity 5.47
- BLM (BLM RecQ like helicase): biochemical pActivity 5.6
- FBXO3 (F-box protein 3): biochemical pActivity 5.45
- BCL2A1 (BCL2 related protein A1): biochemical pActivity 5.46
- LMNA (lamin A/C): biochemical pActivity 4.7
- MEN1 (menin 1): biochemical pActivity 5.45
- HSP90AB1 (heat shock protein 90 alpha family class B member 1): biochemical pActivity 5.47
- HIF1A (hypoxia inducible factor 1 subunit alpha): biochemical pActivity 5.6
- HTT (huntingtin): biochemical pActivity 5.15
- MAPT (microtubule associated protein tau): biochemical pActivity 4.6
- FFP: biochemical pActivity 5.2
